Pseudaminobacter salicylatoxidans: curated Gene Ontology annotations
Source: UniProt-GOA
Evidence codes: IMP mutant phenotype; ISS sequence or structural similarity

sulfur oxidation (biological process, GO:0019417)
- soxA (L-cysteine S-thiosulfotransferase subunit SoxA): involved in, IMP PMID:10894738

electron transfer activity (molecular function, GO:0009055)
- soxA: enables, IMP PMID:10894738

oxidoreductase activity (molecular function, GO:0016491)
- soxA: enables, IMP PMID:10894738

oxidoreductase activity, acting on a sulfur group of donors, cytochrome as acceptor (molecular function, GO:0016669)
- soxA: enables, IMP PMID:10894738

periplasmic space (cellular component, GO:0042597)
- soxA: located in, ISS
